Hyperprolinemia type 2 ORPHA:79101
Homo sapiens, Enrichr library Orphanet Augmented 2021

Set type: genes associated with a disease
Resource: http://www.orphadata.org/

Genes (101):
GOT1, RAC3, SCRIB, LRRC75B, NUDT8, TM7SF2, CHPF, PXMP2, WFS1, RTKN, HACL2, LRP5, CLUH, ZNF358, PSMD3, IL17RC, MMP15, IPO13, NECAB3, RFNG, SHB, RCC1L, UQCRC1, CCDC106, DVL1,
PIK3R2, COPRS, PC, NR2F6, GTF2H4, SLC25A10, GPT2, ISOC2, PTPA, LRRC20, CEP170B, CASKIN2, ARVCF, CDC42EP4, HYAL2, ZNF205, GPC1, PCYT2, DCXR, AKT1S1, DHCR24, ENDOG, USP5, PEMT, FAM234A,
CNOT12, SLC25A1, ECHS1, ERI3, B4GAT1, DECR2, AP1S1, B4GALT2, PPP1R16A, GCAT, DHCR7, SLC27A4, MACROD1, SPR, HDAC11, GIPC1, POLDIP2, FASN, BOK, SLC33A2, PACSIN3, PTPRU, GPS1, REEP6, RHBDF1,
LONP1, SNX33, PTGES2, LDHD, HS6ST1, LRP3, SCD, LSS, ALDH4A1, ACO2, POLD2, AHCY, THAP4, ARHGEF17, AGRN, SNTA1, TPRN, PEX10, PLXNB1, ZNF768, MTSS2, EPHX1, VWA1, SIX5, NFE2L1,
MRPL12
